GO term: hypoxanthine transport
Species: Xenopus tropicalis
Database: Gene Ontology annotations
Description: The directed movement of hypoxanthine, 6-hydroxypurine, into, out of or within a cell, or between cells, by means of some agent such as a transporter or pore.
Identifier: GO:0035344
Synonyms: 6-hydroxypurine transport; hypoxanthine transmembrane transport
Parent terms: is a purine nucleobase transport
Aspect: biological process
Evidence codes: IBA biological aspect of ancestor

Genes annotated directly (1):
- slc29a2 (solute carrier family 29 (equilibrative nucleoside transporter), member 2): involved in, IBA
